Organism: Homo sapiens
Source: Enrichr library HuBMAP ASCT plus B augmented w RNAseq Coexpression
Set type: marker genes of a cell type
Resource: https://hubmapconsortium.github.io/ccf-asct-reporter/

Genes (99):
- ABI2 (abl interactor 2)
- ADCY2 (adenylate cyclase 2)
- ADCY5 (adenylate cyclase 5)
- ADCYAP1R1 (ADCYAP receptor type I)
- ADGRL3 (adhesion G protein-coupled receptor L3)
- ANK2 (ankyrin 2)
- ANTXR1 (ANTXR cell adhesion molecule 1)
- ARNT2 (aryl hydrocarbon receptor nuclear translocator 2)
- ASTN1 (astrotactin 1)
- ATP1A2 (ATPase Na+/K+ transporting subunit alpha 2)
- BOC (BOC cell adhesion associated, oncogene regulated)
- BRINP1 (BMP/retinoic acid inducible neural specific 1)
- CADM3 (cell adhesion molecule 3)
- CDH11 (cadherin 11)
- CDR1 (cerebellar degeneration related 1)
- CLSTN2 (calsyntenin 2)
- CNTFR (ciliary neurotrophic factor receptor)
- CNTN1 (contactin 1)
- CNTN2 (contactin 2)
- CPE (carboxypeptidase E)
- CSRNP3 (cysteine and serine rich nuclear protein 3)
- DCLK1 (doublecortin like kinase 1)
- EFS (embryonal Fyn-associated substrate)
- EML1 (EMAP like 1)
- ENAH (ENAH actin regulator)
- EPB41L1 (erythrocyte membrane protein band 4.1 like 1)
- ERBB4 (erb-b2 receptor tyrosine kinase 4)
- FAM13C (family with sequence similarity 13 member C)
- FARP1 (FERM, ARH/RhoGEF and pleckstrin domain protein 1)
- FAT3 (FAT atypical cadherin 3)
- GALNT16 (polypeptide N-acetylgalactosaminyltransferase 16)
- GAP43 (growth associated protein 43)
- GJA1 (gap junction protein alpha 1)
- GPRC5B (G protein-coupled receptor class C group 5 member B)
- GRIA1 (glutamate ionotropic receptor AMPA type subunit 1)
- GUCY1A2 (guanylate cyclase 1 soluble subunit alpha 2)
- ID4 (inhibitor of DNA binding 4)
- IGFBP5 (insulin like growth factor binding protein 5)
- IL17RD (interleukin 17 receptor D)
- ITSN1 (intersectin 1)
- JAM2 (junctional adhesion molecule 2)
- KIF1B (kinesin family member 1B)
- LIFR (LIF receptor subunit alpha)
- LINGO1 (leucine rich repeat and Ig domain containing 1)
- LRP4 (LDL receptor related protein 4)
- LSAMP (limbic system associated membrane protein)
- MAGI1 (membrane associated guanylate kinase, WW and PDZ domain containing 1)
- MAGI2 (membrane associated guanylate kinase, WW and PDZ domain containing 2)
- MAP1B (microtubule associated protein 1B)
- MAP2 (microtubule associated protein 2)
- MAPK10 (mitogen-activated protein kinase 10)
- MEGF10 (multiple EGF like domains 10)
- MEIS3 (Meis homeobox 3)
- MPDZ (multiple PDZ domain crumbs cell polarity complex component)
- NDRG4 (NDRG family member 4)
- NFASC (neurofascin)
- NLGN4X (neuroligin 4 X-linked)
- NOTCH3 (notch receptor 3)
- NOVA1 (NOVA alternative splicing regulator 1)
- NOVA2 (NOVA alternative splicing regulator 2)
- NPAS3 (neuronal PAS domain protein 3)
- NTM (neurotrimin)
- NTRK2 (neurotrophic receptor tyrosine kinase 2)
- NTRK3 (neurotrophic receptor tyrosine kinase 3)
- OPCML (opioid binding protein/cell adhesion molecule like)
- PALM (paralemmin)
- PBX1 (PBX homeobox 1)
- PCDH19 (protocadherin 19)
- PCDHB15 (protocadherin beta 15)
- PCDHB4 (protocadherin beta 4)
- PDZRN3 (PDZ domain containing ring finger 3)
- PHLDB1 (pleckstrin homology like domain family B member 1)
- PLP1 (proteolipid protein 1)
- PLPPR4 (phospholipid phosphatase related 4)
- PRICKLE2 (prickle planar cell polarity protein 2)
- PTN (pleiotrophin)
- PTPN5 (protein tyrosine phosphatase non-receptor type 5)
- PTPRD (protein tyrosine phosphatase receptor type D)
- PTPRS (protein tyrosine phosphatase receptor type S)
- PTPRZ1 (protein tyrosine phosphatase receptor type Z1)
- RGMA (repulsive guidance molecule BMP co-receptor a)
- RNF150 (ring finger protein 150)
- RUNX1T1 (RUNX1 partner transcriptional co-repressor 1)
- SEMA5B (semaphorin 5B)
- SHISA6 (shisa family member 6)
- SLIT3 (slit guidance ligand 3)
- SPARCL1 (SPARC like 1)
- STOX2 (storkhead box 2)
- SYNDIG1 (synapse differentiation inducing 1)
- TENM4 (teneurin transmembrane protein 4)
- THY1 (Thy-1 cell surface antigen)
- TJP1 (tight junction protein 1)
- TLN2 (talin 2)
- TMEM132B (transmembrane protein 132B)
- TMEM47 (transmembrane protein 47)
- TRIL (TLR4 interactor with leucine rich repeats)
- ZNF423 (zinc finger protein 423)
- ZNF462 (zinc finger protein 462)
- ZNF532 (zinc finger protein 532)

Set: Pulmonary Artery Smooth Muscle Cell (id:528)
